Organism: Drosophila melanogaster
Source: FlyBase gene groups

Members (5):
CG17192 CG3376 norpA Plc21C sl

Gene group: Phospholipases c (PLC)
Identifier: FBgg0001377
Parent terms: subgroup of Phosphoric diester hydrolases (PDH)
